# PMC7553275-ppat.1008851.s008.xlsx-UP aafA Genes overlap-Common To Duodenum And Jejunum

Organism: Homo sapiens
Source: Enrichr library Rummagene signatures
Set type: gene sets mined from supplementary tables of open-access papers
Resource: https://rummagene.com/

Labelled up (408):
A4GALT, ABHD11, ABHD17C, ABI3BP, ACBD3, ACOX1, ACSL3, ACSL4, ADAMTS9, ADAP1, ADNP2, AFF4, AGFG1, AHRR, AKIRIN1, ALOX15B, ANKLE2, AP1AR, APOE, APP, ARFIP2, ARL8A, ARL8B, ARMH1, ASPHD1,
ATXN7, AZGP1, B3GNT2, BAIAP2L1, BCAR1, BCKDK, BDKRB1, BMP2, BROX, CACNG8, CAMK2N1, CARS1, CCDC88B, CCDC9, CCL5, CCNG2, CD40, CD70, CDC25B, CDC42EP1, CDCP1, CDH3, CDK2AP2, CDK9, CDKN2D,
CDYL2, CEP72, CERS5, CGAS, CHMP1B, CKB, CLCF1, CLK3, CNOT8, COL16A1, CPNE1, CRB3, CREB5, CRIM1, CRTC2, CRY2, CSNK1G2, CSRNP1, CST6, CTH, CTNND1, CXADR, CXCR4, CYP1B1, DAPK3,
DCP1A, DCUN1D3, DDIT3, DDX39A, DENND6A, DGKE, DHCR7, DNAJB9, DNAJC4, DNASE2, DOC2B, DPYSL2, DTX2, DUSP1, DUSP4, DUSP6, DUSP8, E2F3, EAF1, EBI3, EFCAB14, EFNA1, EFNB1, ELF3, ENKD1,
EOLA1, EOLA2, ERBIN, ETS2, ETV3, EZR, F11R, FA2H, FAM241A, FAM50A, FBXO32, FBXW7, FERMT3, FHL2, FOS, FOSB, FOXA3, FOXJ2, FOXJ3, FOXO3, FRMD8, FRMD8P1, GAD1, GADD45B, GAN,
GAS7, GATA4, GBP1, GBP2, GBP3, GEM, GFPT2, GJC1, GNA15, GNAI1, GNAZ, GOLM2, GPR108, GPRC5A, GRAMD1A, GRPEL2, GTPBP1, H1-0, HECA, HEG1, HERPUD1, HEXA, HILPDA, HMG20B, HMGCS1,
HPCAL1, HSF1, HSPA13, HSPB1, ICOSLG, ID3, IDS, IER2, IER3IP1, IFRD1, IGFBP3, IHH, IL10RA, IL15RA, IL19, IL20, IL23A, IL36G, INSIG1, IRF6, ISG15, ITGAV, ITPKC, IZUMO4, JMJD6,
JUND, KBTBD2, KCNK5, KCTD10, KIRREL2, KISS1R, KLF3, KLF4, KRAS, KRT10, KRT16, KRT6A, KRT6B, KRT6C, LAMA3, LAMB3, LITAF, LMBR1, LNX2, LRRN4, LYPD3, MAGT1, MAN1A1, MAP1LC3A, MAPK6,
MED26, MEX3C, MFSD2A, MICA, MICB, MMP1, MOB2, MPZL3, MUC20, MUC4, MVD, MX1, MX2, MYCL, MYCLP1, MYL6B, N4BP1, NAB1, NAPG, NAV2, NCK1, NDEL1, NELFA, NFATC1, NFATC2,
NHLRC2, NKIRAS2, NMB, NMUR2, NPC1, NPHS1, NPR1, NR1H2, NR4A1, NRARP, NT5C, NTF3, NUDT4, OAF, ODC1, OGFRL1, ONECUT2, OSER1, OXSR1, PAK2, PAK4, PAWR, PBXIP1, PDHX, PDP1,
PEDS1, PEDS1-UBE2V1, PEMT, PER1, PGLS, PHF1, PHKG2, PIP5K1A, PLCXD1, PLEKHA4, PMF1, PMF1-BGLAP, POU2F3, PPP1CB, PPP1R14B, PPP1R18, PRKCSH, PROSER2, PSAP, PSAPL1, PSTPIP2, PTGS2, RALGDS, RAP1GAP, RAPH1,
RARRES2, RCOR1, RDH10, REL, RELB, RELT, RHBDF2, RHPN2, RHPN2P1, RIOK3, RLIM, RNF11, RNF223, RNF39, RRAGC, RTF1, SAP30BP, SCAF8, SCARB2, SEC61A1, SELENOM, SERPINB2, SERPINB7, SERPINE1, SERTAD3,
SF3A1, SH2B3, SH3BP2, SH3RF1, SHB, SIAH1, SIK1, SIRT6, SKIL, SLC15A3, SLC15A4, SLC20A1, SLC25A25, SLC2A1, SLC3A2, SLC52A3, SLC6A14, SLFN11, SLFN13, SLK, SMG7, SMNDC1, SMOX, SMURF2, SNPH,
SOS1, SPINT1, SPOCD1, SPRY4, SQLE, SREK1IP1, SRRM1, ST3GAL5, STC2, STX5, STXBP2, STYK1, STYX, SUZ12, SWAP70, SYCE1L, SYNGR3, SYT8, TBC1D10A, TC2N, TCF7L2, TGFB1, TGFB1I1, TGM2, TICAM1,
TIMP2, TJAP1, TLCD1, TMC5, TMEM106A, TMEM150B, TMEM160, TMEM178A, TMEM217, TMEM217B, TMEM238L, TMEM39A, TMEM74B, TMUB1, TNFAIP1, TNFAIP6, TNFRSF14, TNFRSF1A, TNFRSF21, TNFSF14, TNS4, TP53BP2, TPBG, TRIM29, TRPT1,
TSC22D2, TSPYL2, TVP23B, TVP23C, TVP23C-CDRT4, UBALD1, UBE2W, UBQLN2, USP12, VASP, VEGFB, VPS4B, WFDC2, WNT4, WTAP, WWTR1, XAB2, YJU2, YJU2B, ZBTB21, ZBTB25, ZBTB43, ZFAND2B, ZFAND3, ZHX2,
ZMAT3, ZNF217, ZNF385C, ZNF394, ZNF524, ZNRD2, ZRSR2, ZRSR2P1

Study: PMC7553275
